SRFBP1
Homo sapiens, miEAA, miRTarBase mature

microRNAs (26):
hsa-miR-1-5p hsa-miR-129-5p hsa-miR-2054 hsa-miR-25-3p hsa-miR-302f hsa-miR-32-5p hsa-miR-3613-3p hsa-miR-363-3p hsa-miR-3664-5p hsa-miR-367-3p hsa-miR-3672 hsa-miR-4524a-3p hsa-miR-4668-5p hsa-miR-4714-5p hsa-miR-4735-5p hsa-miR-514a-5p hsa-miR-5692a hsa-miR-6819-3p hsa-miR-6864-3p hsa-miR-6877-3p hsa-miR-7109-3p hsa-miR-8055 hsa-miR-8066 hsa-miR-8068 hsa-miR-92a-3p
hsa-miR-92b-3p
